# skeletal system morphogenesis

Organism: Danio rerio
Source: ZFIN single-gene phenotypes, by affected structure or process
Aspect: biological process

The process in which the anatomical structures of the skeleton are generated and organized.

Genes whose perturbation gives this phenotype (3):
- cald1b (caldesmon 1b): (disrupted) WT + MO1-cald1b ZDB-PUB-081105-18
- rerea (arginine-glutamic acid dipeptide (RE) repeats a): (disrupted) rerea<tb210/tb210> ZDB-PUB-070629-17
- satb2 (SATB homeobox 2): (decreased process quality) satb2<svn1/svn1> ZDB-PUB-211022-41

Further genes annotated to more specific terms (128):
thap11, plcb3, pcgf1, kmt2d, sp7, tinagl1, bptf, masp1, pknox1.2, xylt1, slc35b2, ccdc28b, foxd3, inka1a, gpc4, lrp4, dhrs9, foxe1, wnt9a, tp73, disp1, nectin1a, nolc1, wnt11, ip6k2a,
lyset, alx1, msx1a, fam20b, gle1, edn1, itga5, sec13, snord118a, c1ql4l, zic2a, nek1, gata3, barx1, zic1, ihha, chd7, ddb1, gnptab, spp1, sec24d, selenoh, dlx5a, specc1lb, fzd8a,
rnf2, prdm1a, pkd1a, pls3, plod3, hmgcs1, bmp3, zic2b, wdr43, kcnk5b, tfap2a, foxg1a, dcaf7, wnt5b, uxs1, sufu, wls, polr1a, htt, kat6a, ext2, mir27a, boc, msx1b, ptch2,
msx3, smchd1, rpl13, jag1b, gja1b, crispld2, phf8, cpsf4, ntn1a, jag1a, mab21l2, dlx4b, trpm7, tmem165, fzd6, fgf20a, bcl11ba, psmb1, bcl9, kdm6a, gba1, rbms3, lrp5, sox9a, colec11,
caspa, dnmt1, ptch1, nkx3-2, fryl, eftud2, sox32, bmp5, dynlt2b, smad5, b3gat3, wnt3a, foxi1, crip2, ipmkb, yap1, disc1, pdgfra, vgll2a, cnbpa, stxbp1a, cyp26b1, col11a2, auts2a, loxl3b,
wnt4, chrna1, mkxa

Identifier: GO:0048705
Synonyms: skeletal morphogenesis
Parent terms: is a animal organ morphogenesis; part of skeletal system development
Child terms with annotated genes: cartilage condensation (2); embryonic skeletal system morphogenesis (106); bone morphogenesis (28)
